Organism: Homo sapiens
Source: Human Reference Atlas ASCT+B tables
Organ: allen brain
References: Siletti, Kimberly et al. 2022. "Transcriptomic diversity of cell types across the adult human brain." bioRxiv. https://doi.org/10.1101/2022.10.12.511898; https://doi.org/10.1101/2022.10.12.511898

Gene markers (2):
PLA2G4A, STK32B

Cell type: DLIT_152, allen brain
Located in: gray matter of forebrain
